spermidine biosynthetic process
Bos taurus, Gene Ontology annotations

The chemical reactions and pathways resulting in the formation of spermidine, N-(3-aminopropyl)-1,4-diaminobutane.

Identifier: GO:0008295
Synonyms: spermidine anabolism; spermidine biosynthesis; spermidine formation; spermidine synthesis
Parent terms: is a polyamine biosynthetic process; is a spermidine metabolic process
Aspect: biological process
Evidence codes: IBA biological aspect of ancestor; IEA electronic annotation

Genes annotated directly (2):
- AMD1 (adenosylmethionine decarboxylase 1): involved in, IEA; IBA
- SRM (spermidine synthase): involved in, IBA; IEA
